Organism: Homo sapiens
Source: Harmonizome
Protein domains predicted for gene products based on sequence similarity to known domain signatures

Methionyl/Valyl/Leucyl/Isoleucyl-tRNA synthetase, anticodon-binding: IARS1, IARS2, LARS1, LARS2, VARS1, VARS2
Retinal degeneration protein 3: RD3, RD3L
Ribosomal protein L37e: RPL37
SPEC3/C1orf95: STUM
Retinoic acid induced 16-like protein: FHIP1A, FHIP1B, FHIP2A, FHIP2B
RNA polymerase, subunit H/Rpb5, conserved site: POLR2E
Gamma interferon inducible lysosomal thiol reductase GILT: IFI30
DNA replication licensing factor Mcm3: MCM3
Transcription factor COUP: HNF4A, HNF4G, NR2F1, NR2F2, NR2F6
Flt3 ligand: FLT3LG
Phosducin N-terminal domain: PDC, PDCL
Gamma-secretase-activating protein family: GSAP
Ribosomal protein S15: MRPS15, RPS13
Serine/threonine-protein kinase pim-1/2/3: PIM1
Suppressor of fused-like domain: SUFU
Ovo/Ovo-like 1: OVOL1
Ribosomal protein L24e, conserved site: RPL24, RSL24D1
NADH-quinone oxidoreductase, chain M/4: MT-ND4
cAMP-dependent transcription factor ATF-6 beta: ATF6B
Neurolysin/Thimet oligopeptidase, domain 2: MIPEP, NLN, THOP1
Fatty acid synthase, domain 2: FASN
MLLT11 family: MLLT11
Domain of unknown function DUF1981, Sec7 associated: ARFGEF1, ARFGEF2, ARFGEF3, MON2
NHR2-like: CBFA2T2, CBFA2T3, RUNX1T1
Zinc finger protein GLIS1: GLIS1
Voltage-dependent anion-selective channel protein 1: VDAC1
CAP-Gly domain-containing linker protein 2: CLIP2
DNA primase large subunit, eukaryotic/archaeal: PRIM2
5'-AMP-activated protein kinase subunit beta-2: PRKAB2
HRDC-like: BLM, CRCP, EXOSC10, POLR2D, WRN

Collection: InterPro Predicted Protein Domain Annotations
